RNA modification
Bos taurus, Gene Ontology annotations

The covalent alteration of one or more nucleotides within an RNA molecule to produce an RNA molecule with a sequence that differs from that coded genetically.

Identifier: GO:0009451
Parent terms: is a RNA metabolic process; is a macromolecule modification
Child terms with annotated genes: rRNA modification (24); RNA methylation (51); pseudouridine synthesis (19); tRNA modification (82); base conversion or substitution editing (10); mRNA modification (15); oxidative RNA demethylation (3); snRNA modification (4); mitochondrial RNA modification (12); RNA acetylation (1)
Aspect: biological process
Evidence codes: IEA electronic annotation

Genes annotated directly: involved in, IEA (14):
- METTL16 (methyltransferase 16, RNA N6-adenosine)
- PUS10 (pseudouridine synthase 10)
- DKC1 (dyskerin pseudouridine synthase 1)
- RPUSD1 (RNA pseudouridine synthase domain containing 1)
- RPUSD4 (RNA pseudouridine synthase D4)
- PUSL1 (pseudouridine synthase like 1)
- PUS7L (pseudouridine synthase 7 like)
- PUS3 (pseudouridine synthase 3)
- TRUB1 (TruB pseudouridine synthase family member 1)
- TRUB2 (TruB pseudouridine synthase family member 2)
- RPUSD2 (RNA pseudouridine synthase domain containing 2)
- PUS7 (pseudouridine synthase 7)
- RPUSD3 (RNA pseudouridine synthase D3)
- PUS1 (pseudouridine synthase 1)

Further genes annotated to more specific terms (119):
- A0AAA9TX77
- A1CF (APOBEC1 complementation factor)
- AARS1 (alanyl-tRNA synthetase 1)
- ADAR (adenosine deaminase RNA specific)
- ADARB1 (adenosine deaminase RNA specific B1)
- ADARB2 (adenosine deaminase RNA specific B2 (inactive))
- ADAT2 (adenosine deaminase tRNA specific 2)
- AICDA (activation induced cytidine deaminase)
- ALKBH1 (alkB homolog 1, histone H2A dioxygenase)
- ALKBH7 (alkB homolog 7)
- ALKBH8 (alkB homolog 8, tRNA methyltransferase)
- APOBEC1 (apolipoprotein B mRNA editing enzyme catalytic subunit 1)
- APOBEC2 (apolipoprotein B mRNA editing enzyme catalytic subunit 2)
- APOBEC3H (apolipoprotein B mRNA editing enzyme catalytic subunit 3H)
- BCDIN3D (BCDIN3 domain containing RNA methyltransferase)
- BUD23 (BUD23 rRNA methyltransferase and ribosome maturation factor)
- CDK5RAP1 (CDK5 regulatory subunit associated protein 1)
- CDKAL1 (CDK5 regulatory subunit associated protein 1 like 1)
- CTU1 (cytosolic thiouridylase subunit 1)
- CTU1B (cytosolic thiouridylase subunit 1B)
- CTU2 (cytosolic thiouridylase subunit 2)
- DALRD3 (DALR anticodon binding domain containing 3)
- DIMT1 (DIM1 rRNA methyltransferase and ribosome maturation factor)
- DPH3 (diphthamide biosynthesis 3)
- DTWD1 (DTW domain containing 1)
- DTWD2 (DTW domain containing 2)
- DUS1L (dihydrouridine synthase 1 like)
- DUS2 (dihydrouridine synthase 2)
- DUS3L (dihydrouridine synthase 3 like)
- ELP1 (elongator acetyltransferase complex subunit 1)
- ELP2 (elongator acetyltransferase complex subunit 2)
- ELP3 (elongator acetyltransferase complex subunit 3)
- ELP4 (elongator acetyltransferase complex subunit 4)
- ELP5 (elongator acetyltransferase complex subunit 5)
- ELP6 (elongator acetyltransferase complex subunit 6)
- EMG1 (EMG1 N1-specific pseudouridine methyltransferase)
- FASTKD2 (FAST kinase domains 2)
- FBL (fibrillarin)
- FDXACB1 (ferredoxin-fold anticodon binding domain containing 1)
- FTSJ1 (FtsJ RNA 2'-O-methyltransferase 1)
- FTSJ3 (FtsJ RNA 2'-O-methyltransferase 3)
- GAR1 (GAR1 ribonucleoprotein)
- GON7 (GON7 subunit of KEOPS complex)
- GTPBP3 (GTP binding protein 3, mitochondrial)
- HNRNPAB (heterogeneous nuclear ribonucleoprotein A/B)
- HSD17B10 (hydroxysteroid 17-beta dehydrogenase 10)
- JMJD6 (jumonji domain containing 6, arginine demethylase and lysine hydroxylase)
- KTI12 (KTI12 chromatin associated homolog)
- LAGE3 (L antigen family member 3)
- LARP7 (La ribonucleoprotein 7, transcriptional regulator)
- MEPCE (methylphosphate capping enzyme)
- METTL1 (methyltransferase 1, tRNA methylguanosine)
- METTL14 (methyltransferase 14, N6-adenosine-methyltransferase non-catalytic subunit)
- METTL15 (methyltransferase like 15)
- METTL25B (methyltransferase like 25B)
- METTL2A (methyltransferase 2A, tRNA N3-cytidine)
- METTL3 (methyltransferase 3, N6-adenosine-methyltransferase complex catalytic subunit)
- METTL5 (methyltransferase 5, N6-adenosine)
- METTL6 (methyltransferase 6, tRNA N3-cytidine)
- MOCS3 (molybdenum cofactor synthesis 3)
- MPST (mercaptopyruvate sulfurtransferase)
- MRM1 (mitochondrial rRNA methyltransferase 1)
- MTFMT (mitochondrial methionyl-tRNA formyltransferase)
- MTO1 (mitochondrial tRNA translation optimization 1)
- NAF1 (nuclear assembly factor 1 ribonucleoprotein)
- NAT10 (N-acetyltransferase 10)
- NHP2 (NHP2 ribonucleoprotein)
- NOP10 (NOP10 ribonucleoprotein)
- NOP2 (NOP2 nucleolar protein)
- NSUN2 (NOP2/Sun RNA methyltransferase 2)
- NSUN3 (NOP2/Sun RNA methyltransferase 3)
- NSUN4 (NOP2/Sun RNA methyltransferase 4)
- NSUN5 (NOP2/Sun RNA methyltransferase 5)
- OSGEP (O-sialoglycoprotein endopeptidase)
- OSGEPL1 (O-sialoglycoprotein endopeptidase like 1)
- PTCD1 (pentatricopeptide repeat domain 1)
- QNG1 (Q-nucleotide N-glycosylase 1)
- QTMAN (queuosine-tRNA mannosyltransferase)
- QTRT1 (queuine tRNA-ribosyltransferase catalytic subunit 1)
- QTRT2 (queuine tRNA-ribosyltransferase accessory subunit 2)
- RAMAC (RNA guanine-7 methyltransferase activating subunit)
- RBM47 (RNA binding motif protein 47)
- RNMT (RNA guanine-7 methyltransferase)
- SARS1 (seryl-tRNA synthetase 1)
- SEPSECS (Sep (O-phosphoserine) tRNA:Sec (selenocysteine) tRNA synthase)
- SPOUT1 (SPOUT domain containing methyltransferase 1)
- TARBP1 (tRNA guanosine 2 -O-methyltransferase TARBP1)
- TFB1M (transcription factor B1, mitochondrial)
- TFB2M (transcription factor B2, mitochondrial)
- TGS1 (trimethylguanosine synthase 1)
- THG1L (tRNA-histidine guanylyltransferase 1 like)
- THUMPD1 (THUMP domain containing 1)
- THUMPD2 (THUMP domain containing 2)
- THUMPD3 (THUMP domain containing 3)
- TRDMT1 (tRNA aspartic acid methyltransferase 1)
- TRIT1 (tRNA isopentenyltransferase 1)
- TRMT10A (tRNA methyltransferase 10A)
- TRMT10B (tRNA methyltransferase 10B)
- TRMT10C (tRNA methyltransferase 10C, mitochondrial RNase P subunit)
- TRMT112 (tRNA methyltransferase activator subunit 11-2)
- TRMT13 (tRNA methyltransferase 13 homolog)
- TRMT44 (tRNA methyltransferase 44 homolog)
- TRMT5 (tRNA methyltransferase 5)
- TRMT6 (tRNA methyltransferase 6 non-catalytic subunit)
- TRMT61A (tRNA methyltransferase 61A)
- TRMT61B (tRNA methyltransferase 61B)
- TRMT9B (tRNA methyltransferase 9B (putative))
- TRMU (tRNA mitochondrial 2-thiouridylase)
- TSR3 (TSR3 ribosome maturation factor)
- TYW1 (tRNA-yW synthesizing protein 1 homolog (S. cerevisiae))
- TYW2 (tRNA wybutosine-synthesizing protein 2)
- TYW3 (tRNA-yW synthesizing protein 3 homolog)
- TYW5 (tRNA-yW synthesizing protein 5)
- URM1 (ubiquitin related modifier 1)
- WDR4 (WD repeat domain 4)
- WDR6 (WD repeat domain 6)
- WTAP (WT1 associated protein)
- YRDC (yrdC N6-threonylcarbamoyltransferase domain containing)
- ZCCHC4 (zinc finger CCHC-type containing 4)
